# amidase activity

Organism: Arabidopsis thaliana
Source: Gene Ontology annotations
Aspect: molecular function
Evidence codes: EXP inferred from experiment; IDA direct assay; IEA electronic annotation; ISS sequence or structural similarity

Catalysis of the reaction: a monocarboxylic acid amide + H2O = a monocarboxylate + NH4+.

Genes annotated directly (2):
- AMI1 (amidase 1): enables, EXP PMID:12620340; IDA PMID:17555521; EXP PMID:27135507; IEA
- AT4G34880 (Amidase family protein): enables, IEA; ISS

Further genes annotated to more specific terms (5):
ASPGA1, ASPGB1, NIC1, NIC2, NIC3

Identifier: GO:0004040
Synonyms: acetamidase activity
Parent terms: is a hydrolase activity, acting on carbon-nitrogen (but not peptide) bonds, in linear amides
Child terms with annotated genes: asparaginase activity (3); nicotinamidase activity (3); indoleacetamide hydrolase activity (1)
